Wallemia ichthyophaga EXF-994: curated Gene Ontology annotations
Source: UniProt-GOA
Evidence codes: ISS sequence or structural similarity

protein serine kinase activity (molecular function, GO:0106310)
- HOG1A (Mitogen-activated protein kinase HOG1A): enables, ISS
